GO term: S-methyl-5-thioadenosine phosphorylase activity
Species: Canis lupus familiaris
Database: Gene Ontology annotations
Description: Catalysis of the reaction: 5'-methylthioadenosine + phosphate = adenine + 5-methylthio-D-ribose 1-phosphate.
Identifier: GO:0017061
Synonyms: 5'-methylthioadenosine phosphorylase activity
Parent terms: is a purine-nucleoside phosphorylase activity
Aspect: molecular function
Evidence codes: IBA biological aspect of ancestor; IEA electronic annotation

Genes annotated directly (2):
- MTAP (methylthioadenosine phosphorylase): enables, IEA
- LACC1 (laccase domain multifunctional purine nucleosidase 1): enables, IEA; IBA
